Organism: Mus musculus
Source: Alliance of Genome Resources disease annotations
Evidence codes: IEA electronic annotation

Associated genes (1):
- Tyr (tyrosinase): implicated via orthology, IEA based on TYR (Hsa)

Disease: oculocutaneous albinism type IB
An oculocutaneous albinism that has material basis in an autosomal recessive hypomorphic mutation of TYR on chromosome 11q14.3 with retention of some residual protein activity.
Identifier: DOID:0070095
Synonyms: albinism, yellow mutant type; OCA1B; oculocutaneous albinism type 1B; yellow albinism
Parent terms: is a digenic disease; is a Oculocutaneous Albinism Type I, Temperature-Sensitive
